Cranio osteoarthropathy
Homo sapiens, Enrichr library Rare Diseases AutoRIF ARCHS4 Predictions

Set type: genes associated with a disease
Resource: https://amp.pharm.mssm.edu/geneshot/

Genes (200):
ABCD1, ACSL1, ADORA2A, AMPD3, ANO6, ANPEP, ANXA11, AP5B1, APOL6, ARAP1, ARHGAP31, ARHGEF11, ARHGEF2, ARPC1B, ARSA, BCL3, C1QA, C1QC, C1R, C1S, CAPZB, CCR5, CCRL2, CD163, CD274,
CD4, CD40, CD68, CEBPB, CEBPD, CHMP4B, CREG1, CSF1R, CSRNP1, CTDSP1, CTSA, CTSB, CTSD, CTSZ, CXCL16, DHX58, DNM2, DPP7, DRAM1, EFHD2, EHBP1L1, EHD1, EHD4, ELF4, ELL,
EMILIN2, EML3, ENG, EPAS1, ETS2, FCGRT, FERMT3, FLVCR2, FOSL2, FTL, FURIN, GAA, GADD45B, GAK, GBP2, GNAI2, GNS, GPR84, GRAMD1A, GRINA, GRN, H6PD, HCK, HELZ2, ICAM1,
IER3, IFNGR2, IL10RA, IL13RA1, IL27, INF2, IRAK2, KCNQ1, LACTB, LAMP1, LAP3, LGALS9, LILRB2, LILRB4, LILRB5, LRP1, LRP10, LRRC32, MAN2B1, MAP2K3, MAPKAPK2, METRNL, MGAT1, MMP19, MOB3C,
MSC, MVP, MYO9B, NAGLU, NFKB1, NFKB2, NINJ1, NIPAL4, NPL, NUCB1, OASL, OGFR, PARP10, PDGFB, PFKFB3, PIK3R5, PILRA, PIM3, PLAUR, PLEKHM2, PLEKHO2, PLXND1, PML, PNPLA6, PPARD,
PPP1R18, PRKCD, PSAP, PSTPIP2, PTPN1, PXDC1, RAB20, RAB5C, RAB7B, RELB, RHOG, RIPK1, RNF19B, RNH1, RXRA, SBNO2, SDF4, SECTM1, SELENOP, SHFL, SIGLEC1, SIRPA, SLAMF7, SLC15A3, SLC43A2,
SLC66A2, SLC8B1, SNX9, SOCS1, SOCS3, SOD2, SPHK1, SPSB1, SQOR, SRC, STAB1, STAT3, STAT5A, STAT6, STK40, STOM, STX11, STXBP2, SUSD6, TAP1, TBC1D2B, TCIRG1, TFE3, TGOLN2, TICAM1,
TLN1, TMBIM1, TMEM127, TMEM140, TNFAIP2, TNFRSF14, TNFRSF1A, TNFRSF1B, TNIP1, TNS3, TOM1, TPCN1, TPP1, TRAF1, TRIM25, TRIP10, TYMP, UNC93B1, VASP, WDR1, WDR81, ZC3H12A, ZDHHC5, ZNFX1, ZYX
